Organism: Xenopus laevis
Source: Gene Ontology annotations
Aspect: biological process
Further genes annotated only to more specific terms: 1380
Evidence codes: IEA electronic annotation; ISS sequence or structural similarity

Genes annotated directly (2):
- wnt11b.L (wingless-type MMTV integration site family, member 11B L homeolog): acts upstream of or within, ISS
- rgs1.L (regulator of G-protein signaling 1 L homeolog): acts upstream of or within, ISS

Genes annotated directly: acts upstream of or within, IEA (514):
abl2.L, abl2.S, abr.L, abr.S, adcy8.L, adcy8.S, afdn.L, akap9.S, ank3.L, ankdd1a.L, ankdd1a.S, ankdd1b.L, ankfn1l.S, apbb1ip.L, apbb1ip.S, apln.S, araf.L, araf.S, arap3.L, arfgap1l.S, arhgap1.L, arhgap1.S, arhgap10.L, arhgap10.S, arhgap11a.2.L,
arhgap11a.2.S, arhgap11a.L, arhgap12.S, arhgap17.L, arhgap17.S, arhgap18.L, arhgap19.L, arhgap20.L, arhgap20.S, arhgap20b.L, arhgap21.L, arhgap21.S, arhgap22.L, arhgap23.L, arhgap23.S, arhgap25.L, arhgap25.S, arhgap26.L, arhgap26.S, arhgap27.L, arhgap27.S, arhgap28.L, arhgap28.S, arhgap29.L, arhgap29.S,
arhgap30.L, arhgap30.S, arhgap31.L, arhgap31.S, arhgap32.L, arhgap32.S, arhgap35.L, arhgap35.S, arhgap36.L, arhgap4.L, arhgap40.L, arhgap40.S, arhgap42.L, arhgap42.S, arhgap44.L, arhgap44.S, arhgap45.L, arhgap5.L, arhgap5.S, arhgap6.L, arhgap8.L, arhgap9.L, arhgap9.S, arr3.L, arrb1.S,
arrb2.S, bcr.L, bcr.S, braf.L, braf.S, cartpt.L, casp9.S, ccdc88a.L, ccdc88a.S, ccdc88c.L, ccdc88c.S, ccn1.L, ccn1.S, ccn1l.L, ccn1l.S, ccn2.L, ccn3.L, ccn3.S, ccn4.L, ccn5.L, cd40.L, celsr1.S, celsr3.S, chn1.L, chn2.L,
chn2.S, chrm1.L, chrm1.S, chrm5.L, chrm5.S, chrng.L, chuk.S, cradd.2.S, cripto.2.L, cripto.2.S, cripto.L, ctgfl.L, cul3.L, cul3.S, cul5.L, cul5.S, dapk1.L, dapk1.S, depdc1.L, depdc1.S, depdc1b.L, depdc1b.S, dgka.L, dgkb.L, dgkd.L,
dgkd.S, dgke.L, dgke.S, dgkk.L, dgkq.L, dgkq.S, dgkz.S, diras1.S, diras2.L, diras2.S, diras3.L, diras3.S, dlc1.L, dlc1.S, dthd1.L, dusp22.L, dusp22.S, dusp22a.L, edaradd.L, fadd.L, fadd.S, fam13a.L, fam13b.L, fam13b.S, fas.L,
fnbp1.L, fnbp1l.L, fnbp1l.S, gab1.L, gab1.S, gab2.L, gab2.S, gdnf.L, gdnf.S, gkap1.L, gkap1.S, gmip.L, gna11.L, gna11.S, gna13.L, gna13.S, gna14.L, gna14.S, gna15.L, gna15.S, gnai1.L, gnai1.S, gnai2.L, gnai2.S, gnai3.S,
gnal.L, gnal.S, gnao1.L, gnao1.S, gnaq.L, gnaq.S, gnas.L, gnas.S, gnat1.L, gnat1.S, gnat2.S, gnaz.L, gnaz.S, gnb1.L, gnb1.S, gnb3.L, gnb3.S, gnb4.L, gnb4.S, gnb5.S, gpr157.L, grb10.L, grb10.S, grb14.L, grb7.L,
grb7.S, grk1.L, grk1.S, grk4.L, grk4.S, grk5.S, grk5l.L, grk5l.S, grk6.L, grk6.S, grk7.L, grk7.S, hgf.L, hgf.S, hip1.L, hras.L, il18r1.L, il18rap.L, il1r1.S, il1rap.L, il1rap.S, inpp5b.L, iqgap1.L, iqgap1.S, irak1.S,
irak2.L, irak4.L, irs2.L, irs4.L, irs4.S, jak1.L, jak1.S, kras.L, kras.S, krasl.L, krasl.S, lep.L, lep.S, lsp1.S, map3k7.L, map3k7.S, mapk12.L (provisional), mapk6.S, mras.L, mras.S, myd88.L, myd88.S, myo9a.S, myo9b.S, nfkb1.L,
nfkb1.S, nfkb2.L, nfkb2.S, ngfr.L, ngfr.S, nlk.2.S, nlk.L, nlk.S, nostrin.L, nradd.L, nradd.S, nras.L, ocrl.L, ocrl.S, omp.S, ophn1.L, pcnt.L, pde10a.L, pde10a.S, pde11a.S, pde1a.L, pde1b.S, pde3b.L, pde3b.S, pde4a.S,
pde4b.L, pde4b.S, pde4c.S, pde5a.S, pde6a.L, pde6b.L, pde7a.L, pde7a.S, pde7b.L, pde7b.S, pde8a.L, pde8a.S, pde9a.S, pidd1.L, pik3ap1.L, pik3ap1.S, pik3r1.L, pik3r1.S, pik3r2.L, pik3r2.S, pkn1.L, pkn2.L, pkn2.S, pkn3.L, pkn3.S,
plcb2.L, plcb3.L, plcb4.L, plcb4.S, plcd1.L, plcd1.S, plcd3.L, plcd3.S, plcd4.L, plcd4.S, plce1.L, plcg1.L, plcg1.S, plcg2.L, plch1.L, plch2.S, plcl1.L, plcl1.S, ppara.L, ppara.S, ppard.S, ppp1r12a.L, ppp1r12a.S, ppp1r12c.L, ppp1r12c.S,
ppp1r1a.L, ppp1r1a.S, ppp1r1b.S, ppp1r1c.L, ppp2r5a.S, ppp2r5b.L, ppp2r5c.L, ppp2r5c.S, ppp2r5e.L, ppp2r5e.S, prkcd.L, prkcd.S, ptk2b.L, racgap1.2.L, racgap1.L, racgap1.S, raf1.S, rala.L, ralb.L, ralb.S, ralbp1.L, ralbp1.S, ralgds.S, rangap1.L, rangap1.S,
rap1a.L, rap1a.S, rap1b.L, rap1b.S, rap2a.L, rap2a.S, rap2b.L, rap2b.S, rap2c.L, rap2c.S, rapgef2.L, rapgef2.S, rapgef5.L, rapgef6.S, raph1.S, rasip1.L, rasip1.S, rassf1.L, rassf1.S, rassf10.L, rassf10.S, rassf2.L, rassf2.S, rassf3.S, rassf4.L,
rassf5.L, rassf5.S, rassf6.L, rassf6.S, rassf7.L, rassf7.S, rassf8.L, rassf8.S, rassf9.L, rgl2.L, rgs12.S, rgs14.L, rgs14.S, rheb.L, rheb.S, rhebl1.L, rhebl1.S, rhpn2.L, rhpn2.S, rin1.L, rin2.L, rin2.S, rin3.L, rin3.S, ripk1.L,
ripk1.S, rit1.L, rock1.L, rock1.S, rock2.L, rock2.S, rps6kb1.L, rps6kb1.S, rras2.S, rsu1.L, rsu1.S, rtkn2.L, rxfp1.L, rxfp1.S, sag.L, sag.S, sarm1.L, sarm1.S, sav1.L, sav1.S, sh2b1.L, sh2b2.L, sh2b2.S, sh2b3.L, sh2b3.S,
sh3bp1.L, shb.L, shb.S, shf.L, shf.S, snx17.L, snx17.S, snx27.L, snx27.S, snx31.S, srgap1.L, srgap1.S, srgap2.L, srgap2.S, srgap3.L, srgap3.S, stard13.L, stard13.S, stard8.L, stat1.L, stat1.S, stat2.L, stat2.S, stat3.2.L, stat3.L,
stat4.L, stat5b.S, stat6.L, stat6.S, stk3.S, stk4.L, stk4.S, stub1.L, stub1.S, sufu.L, sufu.S, syde2.L, syde2.S, tab1.L, tab1.S, tdgf1.3.L, tenm2.L, thoc1.L, tiam1.L, tifa.L, tifa.S, tirap.L, tlr1.L, tlr12.L, tlr2.S,
tlr21.L, tlr22.S, tlr3.L, tlr5.L, tlr6.L, tlr7.L, tnfrsf10b.L, tnfrsf10b.S, tnfrsf14.L, tnfrsf1a.L, tnfrsf1a.S, tnfrsf21.L, tnk2.L, tnk2.S, tp53bp2.L, tradd.L, traf2.L, traf2.S, traf3.L, traf3.S, traf4.L, traf5.L, traf6.L, traf6.S, unc5b.L,
unc5b.S, unc5c.L, unc5c.S, vav1.L, vav2.L, vav2.S, vav3.L, vav3.S, vegfd.L, vhl.S, wnt8a.L, wnt8a.S, wnt8b.L, wnt8b.S

GO term: signal transduction
The cellular process in which a signal is conveyed to trigger a change in the activity or state of a cell. Signal transduction begins with reception of a signal (e.g. a ligand binding to a receptor or receptor activation by a stimulus such as light), or for signal transduction in the absence of ligand, signal-withdrawal or the activity of a constitutively active receptor. Signal transduction ends with regulation of a downstream cellular process, e.g. regulation of transcription or regulation of a metabolic process. Signal transduction covers signaling from receptors located on the surface of the cell and signaling via molecules located within the cell. For signaling between cells, signal transduction is restricted to events at and within the receiving cell.
Identifier: GO:0007165
Parent terms: is a cellular process; is a regulation of cellular process; part of cell communication; part of signaling; part of cellular response to stimulus
Child terms with annotated genes: immune response-regulating signaling pathway (18); cell surface receptor signaling pathway (501); G protein-coupled receptor signaling pathway (571); serotonin receptor signaling pathway (2); phototransduction (16); hormone-mediated signaling pathway (24); carbohydrate mediated signaling (1); neuronal signal transduction (4); intracellular signal transduction (539); bile acid signaling pathway (1); sphingolipid mediated signaling pathway (1); apoptotic signaling pathway (27); postsynaptic signal transduction (4); ligand-gated ion channel signaling pathway (1)
